Relations of Saccharomyces cerevisiae RPF2 in curated interaction databases, through Pathway Commons

RPF2 interacts with ADH1 (IntAct/BioGRID) [PMID 21926967]; ALG5 (IntAct) [PMID 16554755]; CCR4 (BioGRID) [PMID 29158339]; CCT8 (IntAct) [PMID 19536198]; CHD1 (IntAct/BioGRID) [PMID 16554755]; CYC1 (IntAct/BioGRID) [PMID 21926967]; ELA1 (IntAct/BioGRID) [PMID 11805837]; ENO2 (IntAct/BioGRID) [PMID 21926967]; ESF1 (IntAct/BioGRID) [PMID 11805837]; FCF1 (IntAct/BioGRID) [PMID 21926967, 23788678]; FPR3 (IntAct/BioGRID) [PMID 21926967]; GAR1 (IntAct) [PMID 23788678]; HAS1 (IntAct/BioGRID) [PMID 11805826, 16429126, 21926967, 22319211, 23788678, 24636992 and 1 more]; IMP3 (IntAct/BioGRID) [PMID 21926967]; IMP4 (IntAct/BioGRID) [PMID 21926967, 23788678]; KRI1 (IntAct) [PMID 23788678]; KRR1 (IntAct/BioGRID) [PMID 21926967, 23788678]; LSG1 (IntAct) [PMID 16429126]; MAK16 (IntAct/BioGRID) [PMID 23788678, 28115637]; MDN1 (IntAct) [PMID 16429126]; MHP1 (IntAct/BioGRID) [PMID 21926967]; MRT4 (IntAct/BioGRID) [PMID 16429126, 19797079, 21926967, 23788678]; MUS81 (IntAct/BioGRID) [PMID 11805837]; NHP2 (IntAct/BioGRID) [PMID 21926967, 23788678]; NIP7 (IntAct/BioGRID) [PMID 11805826, 16429126, 21926967, 22893726, 23788678, 24636992 and 1 more].
RPF2 interacts with NMD3 (IntAct) [PMID 16429126]; NOC4 (IntAct/BioGRID) [PMID 23788678, 29361028]; NOP10 (IntAct/BioGRID) [PMID 21926967, 23788678]; NOP16 (IntAct/BioGRID) [PMID 21926967, 23788678, 28115637]; NOP2 (IntAct/BioGRID) [PMID 11805826, 16429126, 21926967, 23788678, 28115637]; NOP53 (IntAct/BioGRID) [PMID 16554755, 21926967, 23788678, 28115637]; NOP56 (IntAct/BioGRID) [PMID 21926967, 23788678]; NOP58 (IntAct/BioGRID) [PMID 21926967, 23788678]; NSA2 (IntAct/BioGRID) [PMID 11805826, 16429126, 21926967, 22893726, 23788678, 24636992 and 1 more]; ORC1 (BioGRID) [PMID 12110181]; ORC6 (IntAct/BioGRID) [PMID 16554755]; PAB1 (IntAct/BioGRID) [PMID 21926967]; PGK1 (IntAct/BioGRID) [PMID 21926967]; PNO1 (IntAct) [PMID 23788678]; PWP1 (IntAct/BioGRID) [PMID 23788678, 24636992, 28115637]; RAI1 (BioGRID) [PMID 21926967]; RCL1 (IntAct) [PMID 23788678]; RPF1 (IntAct/BioGRID) [PMID 16429126, 21926967, 23788678, 28115637]; RPL10 (IntAct/BioGRID) [PMID 21926967, 23788678]; RPL13A (IntAct) [PMID 16429126, 23788678]; RPL18A (IntAct/BioGRID) [PMID 16429126, 21926967]; RPL23A (IntAct/BioGRID) [PMID 16429126, 21926967, 23788678]; RPL27A (IntAct/BioGRID) [PMID 16429126, 21926967, 23788678]; RPL28 (IntAct/BioGRID) [PMID 16429126, 22893726]; RPL3 (IntAct/BioGRID) [PMID 16429126, 21926967, 22893726, 23788678].
RPF2 interacts with RPL30 (IntAct/BioGRID) [PMID 16429126, 21926967, 23788678]; RPL32 (IntAct/BioGRID) [PMID 21926967, 23788678]; RPL35A (IntAct/BioGRID) [PMID 16429126, 21926967, 22893726, 23788678]; RPL36A (IntAct/BioGRID) [PMID 16429126, 21926967]; RPL37A (IntAct/BioGRID) [PMID 21926967, 22893726, 23788678]; RPL38 (IntAct/BioGRID) [PMID 16429126, 21926967, 23788678]; RPL39 (IntAct/BioGRID) [PMID 21926967, 23788678, 28115637]; RPL5 (IntAct/BioGRID) [PMID 16429126, 17938242, 18448671, 21926967, 22319211, 22893726 and 2 more]; RPL7A (IntAct/BioGRID) [PMID 16429126, 21926967, 23788678]; RPN1 (BioGRID) [PMID 28115637]; RPS12 (IntAct) [PMID 23788678]; RPS13 (IntAct/BioGRID) [PMID 21926967]; RPS17A (IntAct/BioGRID) [PMID 21926967, 23788678]; RPS17B (IntAct/BioGRID) [PMID 21926967]; RPS20 (IntAct/BioGRID) [PMID 21926967, 23788678]; RPS27A (IntAct) [PMID 23788678]; RPS3 (IntAct) [PMID 23788678]; RPS5 (IntAct/BioGRID) [PMID 21926967, 23788678]; RRP1 (IntAct/BioGRID) [PMID 11805826, 15100437, 16429126, 21926967, 23788678]; RRP12 (IntAct/BioGRID) [PMID 16429126, 28115637]; RRP15 (IntAct/BioGRID) [PMID 15769876, 21926967, 23788678]; RRP36 (IntAct) [PMID 23788678]; RRS1 (IntAct/BioGRID) [PMID 12048200, 16554755, 17938242, 21926967, 23788678, 25877921 and 3 more]; SEN1 (IntAct) [PMID 18342605]; SNU13 (IntAct/BioGRID) [PMID 21926967, 23788678].
RPF2 interacts with SSA1 (IntAct/BioGRID) [PMID 19536198, 21926967]; SSA2 (IntAct/BioGRID) [PMID 19536198, 21926967]; TAF12 (IntAct/BioGRID) [PMID 21926967]; TIF1 (IntAct/BioGRID) [PMID 21926967]; TMA7 (IntAct/BioGRID) [PMID 21926967]; TOM1 (BioGRID) [PMID 27552055]; TPT1 (IntAct/BioGRID) [PMID 11805837]; UTP11 (IntAct/BioGRID) [PMID 21926967, 23788678]; UTP20 (IntAct) [PMID 16429126]; UTP4 (IntAct) [PMID 23788678]; UTP6 (IntAct/BioGRID) [PMID 21926967, 23788678]; XRN1 (IntAct/BioGRID) [PMID 16429126, 21926967].